Cell type: Pan Proximal tubular cell, Kidney
Species: Homo sapiens
Database: CellMarker 2.0
Papers: How Many Cell Types Are in the Kidney and What Do They Do. Annual review of physiology 2021 (PMID 34843404)
Tissue: Kidney
Condition: normal

Marker genes (15):
- SLC9A3 (solute carrier family 9 member A3): review (PMID 34843404)
- PCK1 (phosphoenolpyruvate carboxykinase 1): review (PMID 34843404)
- CPT1A (carnitine palmitoyltransferase 1A): review (PMID 34843404)
- SLC34A1 (solute carrier family 34 member 1): review (PMID 34843404)
- Hxyd2: review (PMID 34843404)
- PPARA (peroxisome proliferator activated receptor alpha): review (PMID 34843404)
- GLUD1 (glutamate dehydrogenase 1): review (PMID 34843404)
- SLC26A6 (solute carrier family 26 member 6): review (PMID 34843404)
- ACSM1 (acyl-CoA synthetase medium chain family member 1): review (PMID 34843404)
- HNF4A (hepatocyte nuclear factor 4 alpha): review (PMID 34843404)
- AQP8 (aquaporin 8): review (PMID 34843404)
- RIDA (reactive intermediate imine deaminase A): review (PMID 34843404)
- LRP2 (LDL receptor related protein 2): review (PMID 34843404)
- Acsm2: review (PMID 34843404)
- ACOX3 (acyl-CoA oxidase 3, pristanoyl): review (PMID 34843404)
